Organism: Schizosaccharomyces pombe
Source: Gene Ontology annotations
Aspect: biological process
Evidence codes: IBA biological aspect of ancestor; IDA direct assay; IEA electronic annotation; IGI genetic interaction; IMP mutant phenotype; ISO sequence orthology; ISS sequence or structural similarity; TAS traceable author statement

Genes annotated directly (12):
- taf13: involved in, IEA; IBA
- rpb2: involved in, IGI with UniProtKB:P08518 PMID:8441660
- rpc10: involved in, IGI with SGD:S000001185 PMID:9290054
- rpb8: involved in, TAS PMID:10335407
- rep2 (transcriptional activator MBF subunit Rep2): involved in, IMP PMID:7588609
- rnf10 (ubiquitin-protein ligase E3): involved in, ISS
- rpb11: involved in, IEA; IBA
- rpb4: involved in, IMP (happens during mitotic cell cycle) PMID:16972065
- rpb10: involved in, IGI with SGD:S000005736 PMID:9157844; IBA
- spt6: involved in, IMP PMID:24100010
- rba50: involved in, IEA; ISO
- rpb5: involved in, IDA PMID:9499374; IBA

Genes annotated directly: involved in, IBA (7):
- tfb1
- taf8
- rpb3
- bur6 (negative cofactor 2 complex subunit Bur6)
- rad15
- rpb6
- tfb5

Genes annotated directly: involved in, IEA (11):
taf4, rpb1, ino80, tfg2, rsc1, rsc4, taf2, tfb2, snf22, spt3, taf1

Further genes annotated to more specific terms (164):
abo1 abo2 act1 ada2 alp13 alp5 arp42 arp5 arp6 arp8 arp9 asf1 ash2 bdf1 brl1 brl2 cdc73 cdk9 cft1 cft2 clr6 cph1 cph2 ctf1 cti6
dbl8 dcr1 dep1 dis2 dis3 eaf1 ebp1 elc1 ell1 fft3 gcn5 hap2 hfi1 hip1 hip3 hrp1 hrp3 iec1 iec3 iec5 ies2 ies4 ies6 laf1 laf2
leo1 mcs2 mcs6 med14 med8 mot1 msc1 mug165 nap1 ncb2 ngg1 nht1 nts1 pac1 paf1 pcf11 pci2 pfs2 pla1 pmh1 png3 pob3 pof4 ppn1 prf1
prw1 pst1 pst2 pst3 pta1 ptr8 rhp6 rox3 rpb7 rpb9 rrp41 rsc58 rsc7 rsc9 rtt106 rxt2 rxt3 sdc1 sds3 seb1 sen1 set1 set2 sfh1 sgf11
sgf29 sgf73 shf1 shg1 slm9 snf21 snf30 snf5 snf59 sol1 spf1 SPOM_SPAC1B3.02C spt16 spt2 spt20 spt4 spt5 spt7 spt8 srb4 srb6 ssl1 ssr1 ssr2 ssr3
ssr4 ssu72 sua7 sus1 swc2 swc3 swc4 swc5 swd1 swd2 swd22 swd3 swr1 taf10 taf11 taf12 taf3 taf5 taf51 taf6 taf7 taf9 tbp1 tfa1 tfa2
tfb4 tfb6 tfg1 tfg3 tfs1 toa1 toa2 tpr1 tra1 ubp8 vps71 yaf9 ysh1 yth1

GO term: transcription by RNA polymerase II
The synthesis of RNA from a DNA template by RNA polymerase II (RNAP II), originating at an RNA polymerase II promoter. Includes transcription of messenger RNA (mRNA) and certain small nuclear RNAs (snRNAs).
Identifier: GO:0006366
Synonyms: transcription from Pol II promoter; transcription from RNA polymerase II promoter
Parent terms: is a DNA-templated transcription
Child terms with annotated genes: transcription initiation at RNA polymerase II promoter (142); transcription elongation by RNA polymerase II (47); termination of RNA polymerase II transcription (21); mRNA transcription by RNA polymerase II (1)
